ZNF324B (zinc finger protein 324B)
Homo sapiens, ChEA3 tissue library, colon

Content: genes co-expressed with the factor in samples of this tissue

Co-expressed genes (300):
SUPT20HL2, RP11-541E12.1, AC037459.4, EIF4BP9, RPL37AP1, HIGD2B, RFESD, HAPLN2, CIMIP2B, SPMAP2L, RBM14-RBM4, CORO6, PMS2P2, NKAPL, U91328.2, RP11-195F19.5, SDR42E2, ADRB2, UBE2F-SCLY, SHF, PROCA1, TEC, ADHFE1, RAP2CP1, ZNF235,
RP11-211N8.3, RP11-97C18.1, FDXACB1, NLRP14, STAG3L1, MTERF2, RP11-174O3.3, WDR86, RP1-313L4.4, ABHD17AP6, CTD-2135J3.4, STYXL1, SNAP47, ZNF528, C5orf34, FAR2P3, RP11-209A2.1, KCTD7, RUFY1, RIBC2, FRG2C, RP11-290H9.2, NTMT1, RP11-846F4.6, HNRNPA1P36,
CYB5D2, DEMA1, AC009487.6, FMC1, H2BC20P, LINC02693, RP11-211G3.2, KANSL1L, ZNF570, HPF1, C9orf43, ZBED8L, C16orf86, LIN37, NHEJ1, CHUK, PDHX, ABHD5, NGF, RP11-729L2.2, METTL1, KCNAB3, FHL5, QRICH1, AC069368.3,
ZBED8, HOXA2, TMUB2, ELP6, SLC25A41, OSER1, SYN3, LIMS3, C2orf42, ITGB1BP2, TSSK6, USP42, YPEL4, SH3BGR, WDR74, NUDT18, SPMIP6, PANK2, ZNF248, FHL3, HELQ, UST, TMEM17, CCDC163, HNRNPKP4,
CTD-3092A11.1, NUDT13, CETN3, PABPC5, AC129778.2, RP11-89K11.1, FOXO3B, PRR3, EP400P1, IL23A, ZKSCAN8P1, BCL7B, RNF13, SLU7, MROH8, CCDC142, COL8A2, GASK1A, HES1, DENND6A, PNCK, ETV2, BEX4, RELL1, CTD-2554C21.1,
ZNF343, LNP1, PAOX, ARTN, RP11-51L5.7, SEMA6C, TGDS, NIPSNAP3B, FAM76A, ADPRM, SKIC3, C18ORF21, TMEM200B, SH3BP5L, CEP295NL, KHDRBS3, IWS1, PIAS3, RSRC2, ZNF540, ZBTB16, RP11-452D2.2, TPTE2P5, DOLPP1, TMEM239,
ZNF728, MPV17L2, EXTL1, TAF6L, HSPB7, WDR83, VASN, CCNH, ZNF595, MRPL55, BORCS6, TMEM216, UNC79, CITED4, COQ10B, DEAF1, LYSMD4, PCDHGC4, ST20-MTHFS, RIN2, CSRNP2, RNF10, CEP170P1, EFHB, COQ7,
CCDC71, DNAAF19, TMEM256-PLSCR3, BPI, MTHFR, DBP, PARP16, RNFT1, SDAD1P1, RAB3A, INTS5, ZNF566, KLHL35, CMC4, PDIA3P1, MDGA1, ZNF821, ZNF805, MRPS28, ZNF707, FAAP24, APH1B, TRADD, CCDC8, CX3CL1,
NOL3, COL24A1, ADK, BRSK2, CEP20, AKAP10, ZKSCAN2, TENT5B, DUSP10, ATRIP, TADA1, H3-7, RDH11, CABLES2, KLF15, EID2B, EMILIN3, RADIL, SLC39A1, AC138969.4, RPS10P3, GPRASP2, KMT5C, B4GAT1, ZDHHC1,
POP4, MRPS5P4, TRAPPC2P7, MTHFD2P2, RP11-118G23.4, RP11-541G7.4, ZNF519P2, RP11-467L19.6, RP13-526J3.1, RPL37P21, AC009161.1, RP11-481K16.2, RP11-536P16.8, RP11-598F17.2, RP3-380C13.2, RP11-586K12.5, RP1-73A14.2, RP11-368M16.8, RP6-166C19.22, RP11-1437A8.7, RP11-23E10.7, H2ACP1, RP13-146A14.1, RP4-655L22.5, CTD-2537L20.1,
TRMT112P5, GS1-115M3.4, RP13-177J6.1, RP13-177J6.2, RP11-406A20.5, AC127391.3, AB019438.66, AC004866.1, AC005042.1, AC005176.1, AC005176.3, AC006133.3, AC006499.9, AC007274.5, AC007322.5, AC008622.1, AC008641.1, AC009121.1, AC010154.2, AC010518.3, AC011380.1, AC012363.1, AC015818.6, AC016734.1, AC018902.1,
AC022210.1, AC023274.4, AC026449.1, AC055866.1, AC063956.1, AC063956.2, AC069157.1, AC069499.1, AC073130.2, AC097463.2, AC098784.1, AC104581.1, AC105009.1, AC137675.1, AF196972.10, AL049872.1, AL135842.1, AL138751.1, AL158839.1, AL162426.1, AL356135.1, AP000350.8, AP001888.1, BTG4P1, CDY12P
